Factor: Hr78 (Hormone-receptor-like in 78)
Species: Drosophila melanogaster
Database: ChIP-Atlas target genes
Method: ChIP-seq peaks within 5 kb of the transcription start site, averaged over public experiments; at most 1,000 genes are listed

Genes ranked by mean peak score (837):
ORY, kl-5, Rpn9, Hmgcr, dmpd, Ccs, 18w, l(3)mbn, l(3)80Fg, RIOK2, GlnRS, CG11891, CG11889, CG11858, Kdsr, beat-Ia, Syx17, TP53INP, CG15019, Gyf, Ire1, CG4686, CG4572, Mrm2, Fis1,
CG17508, d4, SNF4Agamma, Fbxo42, CG3045, CG11275, CG11170, zyd, noi, Vha26, PolZ2, CG2926, pie, Wdfy2, SmB, RfC3, KdelR, mei-P22, MED4, Cdc27, CheB93b, CheB93a, CG7907, CG40045, eIF5,
Slc25A46a, ND-20, Cep164, CG46312, mbc, Nup98-96, mRpS33, CG31279, Fntb, CG14881, His2B:CG33868, His2A:CG33865, His2A:CG33862, His2A:CG33850, His2A:CG33847, His2A:CG33844, His2A:CG33841, His2A:CG33838, His2A:CG33835, His2A:CG33832, Jwa, CG10376, CG10343, CG10341, mRpL13,
CG10602, mor, Hel89B, apolpp, Zyx, rux, MCTS1, CG5937, CG34253, retm, frj, dachs, His1:CG33864, His1:CG33852, His1:CG33849, His1:CG33846, His1:CG33843, His1:CG33840, His1:CG33837, His1:CG33813, His1:CG33807, His1:CG33804, His1:CG33801, His1:CG31617, CheA29a,
CG43796, IFT20, COX4L, CG10395, amon, Yif1, CG6425, CG44666, CG43711, CG43710, CG43709, l(2)41Ab, Yeti, sd, L, usp, CG4325, CG4313, Actn, Skp2, CG9776, CG14645, CG1103, PolQ, vas,
solo, ck, TfIIS, CG9171, CG7239, CG33679, CG14005, CG11034, CG15561, CG12054, ATPsynC, sim, slbo, cta, UQCR-11, MED21, bi, Eaat2, eEF1alpha1, Yip1d1, Vha68-1, mTor, ERp60, dysf, Cipc,
pho, Rrp42, Prosbeta1, ND-AGGG, EMC7, CG8399, CG8389, CG8388, CG33521, Rtnl1, ifc, eIF4A, H, CG5466, CG15923, CG33217, mthl1, Tfb1, SNRPG, RpS19a, Rok, CG34443, CG34442, CG34184, Arc2,
Arc1, CG8861, CG16749, CG12951, CG33978, Arl4, bug, bdg, Diap2, Mbs, Diap1, ome, CG4914, CG43121, Tif-IA, RpL21, Haspin, CG13857, kibra, CG7530, InR, Irk3, Grip71, Faf2, CG32295,
vir, Sps2, SamDC, Ice1, Frmd5, CG31715, Alg-2, Mhcl, Akt, ana3, PMCA, IntS3, Hcf, CG8839, abs, Gel, DhpD, CG14641, ssp7, Klp10A, CG15202, CG15199, CDK2AP1, eIF4B, PGRP-LE,
sordd1, sordd2, CG15602, Nrd1, CG1847, CG15739, CG10352, BORCS5, ND-49, Ephrin, mRpS7, da, Cdk1, Gpo2, Drat, Cyt-b5, PlexA, Cht11, CG4558, CG14434, Mpv17, CG11076, ATPsynbeta, muc, inaE,
CtsB, CG6465, CG3651, Phyhd1, amrt, Gnpat, CG5112, CG33494, Sur-8, CG42824, CG42823, CG34280, CG34279, swi2, rdgBbeta, ThrRS, Patsas, mei-S332, Vrp1, Tsp42Ee, Tsp42Ed, GM130, Tsp68C, Hml, CG9992,
CG8757, CG8750, CG4239, CG11360, ro, asl, T48, CG5500, alpha-Cat, ND-MLRQ, Fign, CG8837, CG3407, CG33281, Vha16-5, Nup107, EMC3, Dpy-30L1, CG12299, mod, krz, Spf45, Mgtor, mEFG1, CG13784,
mew, comt, S6KL, CG6961, CG18259, CG15742, Atg101, stck, Veneno, CG7963, disco, PlexB, Chd3, CG33062, CG7747, Atg9, Lamp1, CG31103, Alg9, toc, PpD6, RpL15, homer, Liprin-alpha, sun,
nmdyn-D6, mRpS25, CG8578, CG14414, ArgRS, Syt7, Rad23, tay, shi, MSBP, CG3168, CG15916, Clamp, yellow-d2, yellow-d, roh, eIF2Bdelta, dpr2, Gad1, Tmem214, CG30414, CG14990, CG14989, CG13551, unpg,
nub, mRpL3, disco-r, Polr3A, Graf, CG8260, CG8026, CG45085, MED26, mthl5, fs(2)ltoPP43, CdGAPr, CG6962, CG31368, CG10466, tefu, Hsc70-4, nkt, lobo, hh, Ube3a, Plod, CG7600, CG13653, Zip102B,
Rnf11, Stlk, Ugt316A1, Sfxn2, CG14762, CCY, Gprk1, CG15629, Dbp80, Nubpl, CG42540, CG33777, Mettl4, CG11357, CG10324, CCT3, Arl6IP1, TfAP-2, vlc, Cndp2, step, CG1416, l(3)80Fj, Set1, CG18467,
Cul2, wcy, Icmt, Zmynd10, RpS12, Hand, CYLD, CG4955, CG4949, CG14082, CG13138, Adk2, Crk, CG31998, SLO2, Prx6c, CG33474, CG11825, RpL5, CG17490, Ugt307A1, Sem1, Nuf2, Mst27D, DIP1,
CG41378, lost, Eip75B, CG9855, CG9853, CG14647, smid, loh, holn1, TBC1D16, STUB1, SMSr, Nse4, LanB2, Ama, beta-PheRS, dve, Mcr, Bsg, sturkopf, e(y)3, Rcd-1, Herc4, CG6891, Dap160,
pths, sl, oaf, mei-41, TH1, Slh, Eogt, CG7695, CG3609, CG3597, CG15390, CG14304, Atxn7, RNASEK, klu, ctrip, Hus1-like, Gmppb, BBS5, gw, Slip1, CG46466, sxc, sing, Stim,
Septin4, RpL38, Ranbp16, PIP4K, Mitf, Spf30, CG13010, Axs, Arp2, pan, RpS3A, pcm, ksh, Pfrx, ND-18, CG14200, CG12204, tant, Jon65Ai, CG6592, CG10472, CG40228, CG17528, CG14464, CG12237,
wg, anne, RpS28a, Pex7, Mgat2, Hsp60A, Axn, Arr2, Ank, DppIII, CG7352, Atg13, Myo31DF, CG7384, CG6094, lgs, CaMKI, yps, Men-b, Ir68b, Duba, CG6051, CG42832, CG34241, CG11560,
Taf3, Hsl, CG9864, CG33941, Ate1, CG12567, hrm, CG1344, Ubr1, Poc1, CG14110, CG10171, bor, asun, fl(2)d, CG6329, CG13339, Dyrk3, Cadps, stw, nsl1, c(3)G, Acyp2, Rap1, HBS1,
CG13924, CG12025, nuf, nan, rl, pyr, prd1, kn, Vsx2, HisCl1, His3:CG33830, His3:CG33827, His3:CG33824, His3:CG33821, His3:CG33818, His2B:CG33904, His2B:CG33898, His2B:CG33896, His2B:CG33894, His2B:CG33892, His2B:CG33890, His2A:CG33808, His1:CG33831, His1:CG33828, His1:CG33825,
His1:CG33822, His1:CG33819, His1:CG33816, His1:CG33810, COX7AL2, CG10874, mGluR, bsd, CG8407, croc, mRpL40, rtv, inaD, RtcB, RpL23, Ran, Rab9, Pax, Lint-1, EcR, Cyp6w1, CG15201, CG13531, CG13085, Atf6,
Alp12, mRpL27, Secp43, RpL27A, ND-B8, Gs1l, CG15443, CG15435, mys, fs(1)h, Vps11, twi, Tao, Eh, CG42741, CG14218, CG14204, Optix, CG15529, AdoR, RpS21, CG3104, CG2991, Tis11, Not3,
CkIalpha, CG8245, CG44403, ci, ppan, SCAP, CG14591, Bdbt, l(3)05822, Dlc90F, CG7126, Polr1E, CG13334, mirr, tau, RpS10a, Pde8, CG17683, RanBPM, Prx6b, PDZ-GEF, CG12896, scaf, wapl, oc,
alpha-Man-Ia, Sec61gamma, Cyp4d1, CG3630, Arp10, wap, mamo, ben, Usp2, Ste12DOR, Rab19, Mlf, Cals, CG7201, CG13671, CG11155, Arl5, Arf4, cmet, cana, CycK, CG42748, wbl, CG33454, CG33453,
SAK, Cdk12, Oseg2, Lrp4, CycD, rogdi, TpnC73F, CG7724, CNMa, CG12024, pyd, Socs16D, Snoo, CG6420, CG6398, CG14246, CG14245, CG14244, Vps2, Sld5, Exo84, Ak1, CG14543, Hsp70Ba, CG7156,
CG5608, 14-3-3epsilon, fmt, Synd, CG7376, CG31223, Adss, lilli, Tet, NTPase, Sam-S, Nhe1, CaMKII, CG34028, Creld, His4:CG33909, His4:CG33905, His4:CG33903, His4:CG33901, His4:CG33889, His4:CG33887, His4:CG33885, His4:CG33883, His4:CG31611, His3:CG33866,
His3:CG33863, His3:CG33860, His3:CG33857, His3:CG33854, His3:CG33851, His3:CG33848, His3:CG33845, His3:CG33842, His3:CG33839, His3:CG33836, His3:CG33833, His3:CG33815, His3:CG33812, His3:CG33809, His3:CG33806, His3:CG33803, His3:CG31613, His2B:CG33910, His2B:CG33908, His2B:CG33906, His2B:CG33902, His2B:CG33900, His2B:CG33888, His2B:CG33886, His2B:CG33884,
His2B:CG33882, His2B:CG33880, His2B:CG33878, His2B:CG33876, His2B:CG33874, His2B:CG33872, His2B:CG33870, His1:CG33834, Loxl1, CG11334, CG11333, Acsl, SteXh:CG42398, Trf2, Nsf2, CG43400, CG31495, CG13088, atms, CG44098, CG44088, CG14655, shg, mRpL54, cpa,
Cht8, CG15653, Rnp4F, Mcm3, CG46302, CG40439, Pgant5, CG5828, CG4230, Samuel, CG8509, Pez, Cpr, Vha55, Snx3, Ppcs, Not10, CG18530, yata, su(f), Wdr24, IntS11, CG17162, CG17159, ATPsyngamma,
His4:CG33899, His4:CG33897, His4:CG33895, His4:CG33893, His4:CG33891, His2A:CG33829, His2A:CG33826, His2A:CG33823, His2A:CG33820, His2A:CG33817, His2A:CG33814, His2A:CG31618, egl, CG5532, CG34105, CG13560, CG12491, CG11300, nej, BaraA2, BaraA1, CG30059, CG18278, Paris, Maf1,
Ilp5, CG43897, grn, mRpS5, yellow-f2, yellow-f, CG7518, CG7488, CG44194, CG17327, CG34462, CG34461
